Organism: Gallus gallus
Source: miEAA, miRBase Seed family mature

microRNAs (1):
gga-miR-193b-5p

microRNA set: GGGGUUU
